PMC9418604-mmc8.xlsx-H358-Down-Gene Symbol
Homo sapiens, Enrichr library Rummagene signatures

Study: PMC9418604
Set type: gene sets mined from supplementary tables of open-access papers
Resource: https://rummagene.com/

Labelled down (146):
FMN2, ZFP42, FAM209A, PIGR, EPO, ZSWIM8, RIMS3, CFAP92, JRK, FHAD1, CCDC66, MACROH2A1, PRIMA1, MAP1LC3B2, ACAA2, ATP8B3, SEMA6A, VDR, PDSS2, ITGA2B, AK7, AURKAIP1, PLCD4, RBBP6, TMCO4,
PCCB, MTG2, HBQ1, CYP1A1, RNF17, FBXO10, AGPAT2, KLHL6, SAMSN1, FGF5, TPM1, ARPP21, KLF13, SOWAHC, OSBP, ADAMTSL1, UBE2H, FAM209B, CISH, KLHL35, IRF5, LUC7L3, NTMT1, ZYX, MMP9,
BTN2A1, PBX2, FGL2, MED28, ACTG2, CNTROB, HUNK, CBLN4, PIEZO1, PAX8, LHX4, GDF15, ELOVL3, TNFRSF13B, TTC22, PIK3C3, CRYBA2, APLP2, ALKBH5, OSR1, JARID2, KMT5C, NFASC, ABCG5, TAS2R3,
CLNS1A, SLC10A7, RUNDC3B, TTLL9, DAPK3, ALK, ZC3H12B, CCDC57, SRPK3, EPB41L1, NGEF, FAF1, CLCN4, ADGRG6, ABHD16A, DGKH, PHOX2A, MAP1LC3B, ATN1, DQX1, NIPA1, KCNJ15, ZNF865, LCK, SEC61A2,
BTN2A3P, ICAM2, ETV6, KLK13, TNFRSF25, KNCN, AP4E1, WDR7, HOXA11, ATF5, ADAT3, COL6A2, BTN2A2, SAP30L, DCDC2B, ST3GAL1, USHBP1, SEMA6D, CA12, ERICH1, BMP1, PDE3B, TRIO, ERGIC1, GUK1,
KRT27, GLS, PAQR5, PLEKHH3, CHGB, DCAF15, GNG4, LEPROT, CNGA3, IRAG1, GATA4, MYBPC1, EDN3, COL8A2, CRLS1, AHDC1, DRD2, SNED1, AKAP14, PRDM6, AHSG
